neonatal diabetes mellitus with congenital hypothyroidism
Xenopus tropicalis, Alliance of Genome Resources disease annotations

A neonatal diabetes that is characterized by intrauterine growth retardation, hypothyroidism and onset of nonimmune diabetes mellitus within the first few weeks of life, and that has material basis in homozygous or compound heterozygous mutations in the GLIS3 gene on chromosome 9p24.

Identifier: DOID:0060638
Synonyms: NDH; NDH syndrome
Parent terms: is a congenital hypothyroidism; is a autosomal recessive disease; is a neonatal diabetes mellitus
Evidence codes: IEA electronic annotation

Associated genes (1):
- glis3 (GLIS family zinc finger 3): implicated via orthology, IEA based on GLIS3 (Hsa), Glis3 (Mmu)
